Organism: Mus musculus (genes given as human orthologs)
Source: Harmonizome dataset MPO Gene-Phenotype Associations
Set type: phenotype
Association: gene-phenotype associations from phenotyping studies of knockout mice
Measurement: association by various assays depending on phenotype

Genes (90):
- ACVR2B (activin A receptor type 2B)
- ARL4D (ARF like GTPase 4D)
- ARPC2 (actin related protein 2/3 complex subunit 2)
- ASXL1 (ASXL transcriptional regulator 1)
- ASXL2 (ASXL transcriptional regulator 2)
- BMPER (BMP binding endothelial regulator)
- BMPR2 (bone morphogenetic protein receptor type 2)
- BRDT (bromodomain testis associated)
- BTG2 (BTG anti-proliferation factor 2)
- CBX2 (chromobox 2)
- CBX5 (chromobox 5)
- CDX1 (caudal type homeobox 1)
- CDX2 (caudal type homeobox 2)
- CDX4 (caudal type homeobox 4)
- COMMD3-BMI1 (COMMD3-BMI1 readthrough)
- CPAP (centrosome assembly and centriole elongation protein)
- CYP26A1 (cytochrome P450 family 26 subfamily A member 1)
- DNMT3B (DNA methyltransferase 3 beta)
- DSCC1 (DNA replication and sister chromatid cohesion 1)
- DUSP4 (dual specificity phosphatase 4)
- E2F6 (E2F transcription factor 6)
- EFNA1 (ephrin A1)
- ESCO1 (establishment of sister chromatid cohesion N-acetyltransferase 1)
- FGFR1 (fibroblast growth factor receptor 1)
- GDF11 (growth differentiation factor 11)
- GSC (goosecoid homeobox)
- HOXA10 (homeobox A10)
- HOXA11 (homeobox A11)
- HOXA4 (homeobox A4)
- HOXA5 (homeobox A5)
- HOXA6 (homeobox A6)
- HOXA9 (homeobox A9)
- HOXB2 (homeobox B2)
- HOXB4 (homeobox B4)
- HOXB5 (homeobox B5)
- HOXB6 (homeobox B6)
- HOXB8 (homeobox B8)
- HOXB9 (homeobox B9)
- HOXC10 (homeobox C10)
- HOXC13 (homeobox C13)
- HOXC4 (homeobox C4)
- HOXC6 (homeobox C6)
- HOXC8 (homeobox C8)
- HOXC9 (homeobox C9)
- HOXD11 (homeobox D11)
- HOXD4 (homeobox D4)
- HOXD8 (homeobox D8)
- HOXD9 (homeobox D9)
- JMJD1C (jumonji domain containing 1C)
- KAT2A (lysine acetyltransferase 2A)
- KAT6A (lysine acetyltransferase 6A)
- KMT2A (lysine methyltransferase 2A)
- MLLT3 (MLLT3 super elongation complex subunit)
- MTA1 (metastasis associated 1)
- MTF2 (metal response element binding transcription factor 2)
- NACC1 (nucleus accumbens associated 1)
- NDRG2 (NDRG family member 2)
- PCGF2 (polycomb group ring finger 2)
- PDS5A (PDS5 cohesin associated factor A)
- PEX3 (peroxisomal biogenesis factor 3)
- PGAP1 (post-GPI attachment to proteins inositol deacylase 1)
- PHC1 (polyhomeotic homolog 1)
- PHC2 (polyhomeotic homolog 2)
- PNN (pinin, desmosome associated protein)
- PPP5C (protein phosphatase 5 catalytic subunit)
- PSIP1 (PC4 and SRSF1 interacting protein 1)
- RARA (retinoic acid receptor alpha)
- RARB (retinoic acid receptor beta)
- RARG (retinoic acid receptor gamma)
- RING1 (ring finger protein 1)
- RNF2 (ring finger protein 2)
- RPL38 (ribosomal protein L38)
- RPS7 (ribosomal protein S7)
- SCMH1 (Scm polycomb group protein homolog 1)
- SF3B1 (splicing factor 3b subunit 1)
- SKI (SKI proto-oncogene)
- SLC44A5 (solute carrier family 44 member 5)
- SUZ12 (SUZ12 polycomb repressive complex 2 subunit)
- SYTL1 (synaptotagmin like 1)
- TAPT1 (transmembrane anterior posterior transformation 1)
- TASP1 (taspase 1)
- TERT (telomerase reverse transcriptase)
- TM9SF4 (transmembrane 9 superfamily member 4)
- TSHZ1 (teashirt zinc finger homeobox 1)
- UBA2 (ubiquitin like modifier activating enzyme 2)
- WFIKKN1 (WAP, follistatin/kazal, immunoglobulin, kunitz and netrin domain containing 1)
- WNT3A (Wnt family member 3A)
- ZBTB16 (zinc finger and BTB domain containing 16)
- ZC3HC1 (zinc finger C3HC-type containing 1)
- ZIC3 (Zic family zinc finger 3)

Gene set: vertebral transformation
homeotic transformation of a specific vertebrae to adopt the fate of another (Mammalian Phenotype Ontology, MP_0003036)
Link: http://www.informatics.jax.org/searches/Phat.cgi?id=MP:0003036
